Gene list: PMC7299312-pgen.1008601.s017.xlsx-Endo IV DM DE association-Unnamed 1 DMPK
Species: Homo sapiens
Database: Enrichr library Rummagene kinases
Study: PMC7299312
Set type: gene sets mined from supplementary tables of open-access papers
Resource: https://rummagene.com/

Genes (47):
- SLF2 (SMC5/6 complex localization factor 2)
- KRT71 (keratin 71)
- CADM2 (cell adhesion molecule 2)
- CHIC2 (cysteine rich hydrophobic domain 2)
- ACVR2A (activin A receptor type 2A)
- KLK10 (kallikrein related peptidase 10)
- CHD9 (chromodomain helicase DNA binding protein 9)
- WWOX (WW domain containing oxidoreductase)
- RAPGEF2 (Rap guanine nucleotide exchange factor 2)
- ERBB4 (erb-b2 receptor tyrosine kinase 4)
- IFT172 (intraflagellar transport 172)
- COL10A1 (collagen type X alpha 1 chain)
- ZNF235 (zinc finger protein 235)
- DSG4 (desmoglein 4)
- ZSWIM5 (zinc finger SWIM-type containing 5)
- DMXL1 (Dmx like 1)
- CSMD1 (CUB and Sushi multiple domains 1)
- CAPS2 (calcyphosine 2)
- NDFIP2 (Nedd4 family interacting protein 2)
- PDE4D (phosphodiesterase 4D)
- KATNAL1 (katanin catalytic subunit A1 like 1)
- BLTP1 (bridge-like lipid transfer protein family member 1)
- DMD (dystrophin)
- HTR2C (5-hydroxytryptamine receptor 2C)
- PARP8 (poly(ADP-ribose) polymerase family member 8)
- MPP7 (MAGUK p55 scaffold protein 7)
- DIXDC1 (DIX domain containing 1)
- VPS13B (vacuolar protein sorting 13 homolog B)
- TFAP2D (transcription factor AP-2 delta)
- DKK1 (dickkopf Wnt signaling pathway inhibitor 1)
- PTPRD (protein tyrosine phosphatase receptor type D)
- FLOT1 (flotillin 1)
- SFR1 (SWI5 dependent homologous recombination repair protein 1)
- ZBTB20 (zinc finger and BTB domain containing 20)
- CSMD3 (CUB and Sushi multiple domains 3)
- COL11A1 (collagen type XI alpha 1 chain)
- GRM8 (glutamate metabotropic receptor 8)
- CUL4B (cullin 4B)
- CNTNAP2 (contactin associated protein 2)
- SLC4A4 (solute carrier family 4 member 4)
- ASZ1 (ankyrin repeat, SAM and basic leucine zipper domain containing 1)
- HOATZ (HOATZ cilia and flagella associated protein)
- OGT (O-linked N-acetylglucosamine (GlcNAc) transferase)
- CAMK4 (calcium/calmodulin dependent protein kinase IV)
- CDH18 (cadherin 18)
- KCNJ1 (potassium inwardly rectifying channel subfamily J member 1)
- OR13A1 (olfactory receptor family 13 subfamily A member 1)
